adenosine
Homo sapiens, DSigDB

Evidence: approved drug, PubChem bioassay activity

Targets (8):
- ADORA1 (adenosine A1 receptor): EC50 0.039 uM; EC50 0.31 uM; EC50 1.41 uM
- ADK (adenosine kinase): ED50 10.0 uM
- GALR3 (galanin receptor 3)
- ADORA2B (adenosine A2b receptor): EC50 24.0 uM
- ADORA2A (adenosine A2a receptor): EC50 0.7 uM
- ADORA3 (adenosine A3 receptor): EC50 0.29 uM; EC50 1.04 uM
- SLC5A7 (solute carrier family 5 member 7): IC50 0.199526 uM; IC50 0.570653 uM
- MRGPRX1 (MAS related GPR family member X1)
